GATA1 (GATA binding protein 1) (part 6 of 7)
Homo sapiens, UniBind robust binding sites

Method: ChIP-seq peaks with a well-placed motif match, within 1000 bases of a transcription start site; from most of the collection's experiments

Genes with a site, most supported first, continued:
ENSG00000279697, CHORDC1, ENSG00000280367, LINC02756, CEP295, MED17, HPRT1P3, HEPHL1, MIR548L, MRE11, ANKRD49, ENSG00000280167, LOC100420803, SRSF8, FGFR3P2, ENSG00000255502, LOC100289416, ENSG00000255059, MMP20-AS1, CASP5, GRIA4, AP002001.3, AP003173.1, GUCY1A2, SMARCE1P1,
CWF19L2, POGLUT3, ENSG00000270423, RDX, ENSG00000254949, CFAP68, FDXACB1, ENSG00000258529, DIXDC1, ENSG00000214264, NCAM1, ENSG00000257070, USP28, RBM7, C11orf71, ENSG00000255663, LOC100422382, NXPE1, NXPE2, ENSG00000252870, ENSG00000256972, AP000465.1, ZPR1, LNC-RHL1, APOA1,
CD3D, ATP5MG, AP001267.1, AP001267.2, AP002954.2, VPS11, LOC124902769, H2AX, C2CD2L, RNF26, USP2, USP2-AS1, RPS4XP12, RNU6-256P, LOC124900305, RNU1-21P, OR6M1, TMEM225, OR10G6, OR10N1P, OR8D1, ENSG00000254976, OR8B6P, FYRD1, ENSG00000254509,
MSANTD2, MSANTD2-AS1, HEPN1, CCDC15, CCDC15-DT, ENSG00000289631, ENSG00000149557, LOC403312, RNU2-35P, PATE2, VSIG10L2, CDON, TIRAP, ENSG00000289398, ETS1, MIR6090, ENSG00000288975, KCNJ1, ENSG00000287426, RN7SL167P, NTM-AS2, OPCML, LINC02731, AP000911.1, RNU7-103P,
NINJ2-AS1, NINJ2, RNU4ATAC16P, MIR3649, RPS4XP14, LINC00940, LINC02371, TEX52, FOXM1, RHNO1, TEAD4, ENSG00000236908, THCAT155, ENSG00000272921, AKAP3, ENSG00000255639, VWF, CD9, ENSG00000276718, IFFO1, PTPN6, C1S, AC018653.3, NANOGNB, ENSG00000284697,
AC092745.4, AC092745.1, RPL15P17, PHC1, LINC02367, AC009533.3, TMEM52B, KLRC4, ENSG00000255819, TAS2R13, ENSG00000274551, LINC01252, BCL2L14, RNU6-318P, MANSC1, RPL23AP66, APOLD1, ENSG00000270296, HEBP1, HTR7P1, AC023790.2, RNA5SP353, AC092112.1, H4C16, PIK3C2G,
IAPP, SPX, BRI3P2, DNAI7, ETFRF1, AC087239.1, ENSG00000289928, ENSG00000279173, SSPN, FGFR1OP2, BMAL2, AC022081.1, LINC02387, RNU6-618P, ETFBKMT, RNU6-1069P, AC048344.4, AC026356.1, LOC100420981, LINC02963, AC079460.2, CPNE8, LINC02406, RPL30P13, ENSG00000260943,
MTND2P17, YAF2, ENSG00000257164, LINC02402, LOC400026, NELL2, AC009248.2, LOC124903092, ENSG00000273015, RPL13AP21, AC025031.4, AC008083.2, AC004241.3, ENSG00000280054, VDR, AC121338.2, ENSG00000279875, AC024257.4, DDX23, FKBP11, KMT2D, TUBA1A, TROAP, MCRS1, LINC02395,
MIR1293, ENSG00000278842, FAM186A, RPL26P33, HIGD1C, AC008121.3, RNU6-1273P, POU6F1, NR4A1, ENSG00000257649, KRT7, ENSG00000257830, AC055716.3, ENSG00000257389, KRT8, TNS2-AS1, SP1, ATP5MC2, CISTR, ENSG00000274817, ENSG00000277129, HOXC9, HOXC-AS1, RN7SL744P, GPR84,
ENSG00000257477, OR9R1P, OR6C75, OR6C76, OR10P1, BLOC1S1, ENSG00000258311, CD63-AS1, ENSG00000257390, DNAJC14, TMEM198B, RPS26, AC034102.3, NABP2, AC073896.3, SPRYD4, SNORD59A, ENSG00000258816, ZBTB39, MYO1A, COXFA4L2, GLI1, DDIT3, LOC128125814, KIF5A,
ENSG00000224713, B4GALNT1, MIR6759, AC025165.5, AC080011.1, ENSG00000258336, RPS3P6, ENSG00000240027, RXYLT1-AS1, KICS2, ENSG00000243024, ENSG00000288665, AC078962.3, LEMD3, LOC124902953, AC026124.1, AC107308.1, HMGA2-AS1, RAB11AP2, SNORA70G, AC025423.1, CPM, MIR1279, RAB3IP, ENSG00000289283,
PTPRR, ENSG00000288530, LOC124900332, AC090109.1, TRHDE, AC090503.2, LOC100128674, AC090502.2, ENSG00000257364, GLIPR1, AC078820.2, BBS10, LINC02464, PPFIA2, RASSF9, ENSG00000258173, LOC100420011, ENSG00000289384, GALNT4, ENSG00000270344, AC009522.1, ENSG00000274647, ENSG00000258125, AC123512.1, AC025164.2,
CLLU1-AS1, LOC105369908, NUDT4, ENSG00000257252, ENSG00000258271, CEP83, CEP83-DT, VEZT, FGD6, ENSG00000257666, LTA4H, ENSG00000289949, RN7SKP11, ENSG00000275231, ENSG00000273570, RNU6-36P, AC008055.2, AC069437.1, AC078916.1, ENSG00000280088, ENSG00000290571, SLC17A8, RNA5SP367, ENSG00000257514, RNA5SP368,
DRAM1, ENSG00000283052, AC084364.3, STAB2, ENSG00000277715, AC007695.1, ENSG00000257119, TMEM263-DT, CRY1, RPL17P38, ENSG00000257951, ENSG00000258072, MIR4496, ALKBH2, ACACB, AC007570.1, RPL31P49, ENSG00000238168, ATXN2, AC073575.2, AC004217.1, ENSG00000201428, RPH3A, RPS15AP32, SLC8B1,
ENSG00000288863, RBM19, ENSG00000257915, TBX5, LOC105369998, AC078880.2, AC079384.2, RPL36P15, AC084291.1, AC131159.2, ENSG00000255714, HSPB8-AS1, LINC00934, CIT, RPS20P31, RNU4-1, COX6A1, ENSG00000111780, CABP1-DT, ACADS, ENSG00000213137, OASL, ANAPC5, TMEM120B, RNU7-170P,
CFAP251, BCL7A, AC069503.1, CLIP1, ENSG00000289831, SBNO1, SBNO1-AS1, MIR8072, AC068790.4, ENSG00000255965, ENSG00000279087, SCARB1, TOMM6P1, ENSG00000255900, ENSG00000279171, ENSG00000256128, AC079949.2, ENSG00000256971, LINC02368, MIR3612, LINC02418, AC055717.2, AC073912.2, ENSG00000230294, ENSG00000279640,
ENSG00000256804, ENSG00000279480, ENSG00000279704, ZNF84, ZNF10, ENSG00000280208, ENSG00000242756, ENSG00000206192, ENSG00000290620, LOC107984132, ENSG00000121388, MPHOSPH8, ZMYM5, AL355001.2, ZMYM2, GJB6, AL512652.1, RNU4-9P, SKA3, MRPL57, H2BP6, FGF9, ENSG00000289860, RN7SL766P, ENSG00000231650,
LINC00327, ENSG00000227893, C1QTNF9, AL391560.2, RNF17, CPAP, AMER2, ENSG00000223782, RASL11A, LINC00543, FLT1, ENSG00000279393, EIF4A1P7, SLC46A3, UBE2L5, USPL1, FRY, AL138708.1, ENSG00000227604, ENSG00000230300, RNU6-71P, TCEAL4P1, TRPC4, ENSG00000287477, UFM1,
LINC00571, ENSG00000236354, RN7SKP2, RGCC, MIR5006, FAM216B, ENSG00000271216, ENSG00000229928, ENSG00000233821, ENSG00000230731, TSC22D1-AS1, SMARCE1P5, GTF2F2, SNORA31, ENSG00000232786, CBY2, RN7SL288P, ESD, RCBTB2, AL157813.1, ENSG00000289900, LINC00462, FNDC3A, RNY3P2, CDADC1,
ENSG00000288743, ENSG00000273612, GUCY1B2, SERPINE3, ENSG00000229906, ATP5PBP1, CCDC70, ENSG00000236044, NEK3, MRPS31P5, ENSG00000244471, PCDH8, DIAPH3, LINC00434, RABEPKP1, RNU6-80P, DIS3, ENSG00000223458, AC000403.1, SLAIN1, MIR3665, CCT5P2, RNA5SP33, ENSG00000281721, ENSG00000226683,
AL445255.1, LINC00351, LINC00560, ENSG00000283130, ENSG00000261666, ENSG00000215418, GPC5, ENSG00000287635, CLDN10-AS1, ENSG00000226977, ENSG00000233124, MBNL2, AL442067.1, FARP1, DOCK9, RN7SKP9, ENSG00000270632, GGACT, ITGBL1, TEX30, BIVM, POGLUT2, BIVM-ERCC5, AL161431.1, AL356961.1,
AL139384.2, AL137002.1, GRTP1-AS1, AL442125.1, LINC00454, ENSG00000290702, OR11H5P, OR11H4, ENSG00000259162, ENSG00000291038, RNASE9, RNASE11, RNASE11-AS1, RNASE12, ENSG00000259171, EDDM3B, SLC39A2, OR5AU1, RN7SL650P, AC243972.1, TRAV10, TRAV8-4, TRAV9-2, TRAV17, TRAV21,
ENSG00000211808, TRAV35, TRDJ2, TRAJ60, TRAJ58, TRAJ5, TRAJ2, TRAJ1, OR6J1, SLC7A7, C14orf119, CIROP, BCL2L2-PABPN1, ENSG00000289973, ZFHX2, DHRS2, LOC105370409, REC8, ENSG00000254692, MDP1, ENSG00000260669, TINF2, RABGGTA, AL096870.6, DHRS1,
NOP9, LTB4R2, CBLN3, KHNYN, ENSG00000279521, MIR4307HG, ENSG00000286479, FOXG1, ENSG00000257126, RNU6-1234P, AP4S1, STRN3, HEATR5A, HEATR5A-DT, SRP54, ENSG00000258704, SEPTIN7P1, MRPL57P8, AL133304.2, ENSG00000290759, AL162464.1, MIPOL1, AL121790.2, SEC23A-AS1, GEMIN2,
MIA2, FSCB, LOC105370473, PRPF39, LOC100422641, LRR1, RPS29, KLHDC1, KLHDC2, ENSG00000258711, TRIM9, LINC00640, PTGDR, TXNDC16, CDKN3, CGRRF1, ENSG00000285774, ATG14, RPL21P6, KTN1, AL355073.2, AL161757.5, OTX2, LOC124903324, NAA30,
ARMH4, PSMA3, PCNX4, PCNX4-DT, C14orf39, SIX1, MNAT1, PRKCH-AS2, LINC03033, LINC01303, ENSG00000279633, SYT16, GCATP1, ENSG00000258645, WDR89, LOC105370532, AL161756.1, ENSG00000271511, CHURC1-FNTB, CHURC1, AL139022.2, AL391261.2, GPHN, PALS1, PLEKHH1,
ENSG00000286861, VTI1B, RN7SL369P, RPL7AP5, ENSG00000258957, GALNT16, AL359317.1, ENSG00000280073, ERH, AC004974.1, AC005993.1, AC004828.1, ZFYVE1, ENSG00000133961, RNU6-240P, PNMA1, ZNF410, AC005520.5, FAM161B, LIN52, RN7SL530P, NPC2, ISCA2, AC013451.2, DLST,
EIF2B2, ENSG00000289844, AC016526.4, ENSG00000258301, LINC01629, ZDHHC22, RN7SL587P, ENSG00000284959, EEF1A1P2, RNU7-51P, FLRT2, AL358292.1, ENSG00000259096, AL157955.1, AL133279.2, KCNK10, SPATA7, EML5, CAP2P1, ENSG00000200312, KCNK13, TTC7B-AS2, AL135818.3, CCDC88C, CCDC88C-DT,
PPP4R3A, TRIP11, RNU6-366P, AL133240.2, DDX24, IFI27L1, PPP4R4, AL049839.3, CLMN, LINC02292, SYNE3, TCL1B, TUNAR, GSKIP, AL137786.3, AL049833.2, ENSG00000258511, BCL11B, RPS2P3, ENSG00000258982, MIR345, ENSG00000289278, SNORD114-2, ENSG00000225746, MIR656,
ENSG00000223403, LOC100128373, LINC02314, TECPR2, RCOR1, AL161669.3, RAP2CP1, EIF5, BAG5, COA8, ENSG00000256500, AL132712.2, AL512357.1, AKT1, PLD4, TEX22, ENSG00000257341, IGHD1-14, IGHV3-15, IGHV3-41, IGHV4-55, IGHVIII-82, CHEK2P2, HERC2P2, CYFIP1,
AC090983.1, SNORD115-17, ENSG00000291258, ARHGAP11B-DT, ARHGAP11B, MTMR10, OTUD7A, RYR3-DT, AC009268.3, EMC4, ANP32AP1, HNRNPA1P45, ENSG00000259280, RPS15P8, ENSG00000259434, LINC02345, TSLIG3B, FSIP1, SRP14-DT, ENSG00000279409, CHST14, ENSG00000251161, CHAC1, OIP5, NUSAP1,
MIR626, ENSG00000270702, PLA2G4E, VPS39, ENSG00000260571, ENSG00000285942, ENSG00000246283, SERF2, SERINC4, ENSG00000262560, HYPK, SPG11, SORD, ENSG00000259338, LOC124900370, ENSG00000279014, SLC30A4, AC090527.3, BLOC1S6, ENSG00000260170, SQOR, LOC124900354, ENSG00000287439, DUT-AS1, AC022467.1,
LOC645405, SHC4, EID1, ENSG00000259602, AC013452.2, MIR4716, USP50, ENSG00000279665, RPL32P30, TIPE3, AC020891.2, LYSMD2, AC090971.1, AC023906.2, AC023906.3, ATOSA, DNAAF4, DNAAF4-CCPG1, PYGO1, ENSG00000261333, TEX9, AC090518.1, ENSG00000199730, ENSG00000259353, ENSG00000259738,
CCNB2, ENSG00000259750, ENSG00000286457, AC022898.2, ENSG00000259370, CIAO2A, PPIB, CSNK1G1, PCLAF, ENSG00000259316, ANKDD1A, UBAP1L, RNU6-19P, AC011939.2, ZWILCH, RPL4, AC013564.1, ENSG00000242634, C15orf61, IQCH-AS1, ENSG00000260109, CLN6, ENSG00000260007, ENSG00000260602, ENSG00000260657,
NOX5, TLE3, RNU6-745P, AC048383.1, ENSG00000259227, UACA, ENSG00000235420, THAP10, LRRC49, ENSG00000260037, PARP6, CD276, PPIAP46, ENSG00000260103, AC012435.3, CLK3, AC100835.1, CYP1A1, CYP1A2, CSK, MIR4513, SCAMP5, ENSG00000260104, AC105137.2, SNUPN,
ENSG00000260235, ENSG00000260815, RN7SL510P, ENSG00000261232, RCN2, CIB2, IDH3A, ACSBG1, DNAJA4, DNAJA4-DT, ENSG00000290426, ENSG00000279235, MTHFS, AC015871.7, ST20, FDPSP9, FAH, EFL1, ENSG00000278202, AP3B2, HOMER2, RAMAC, AC027807.2, ALPK3, PDE8A,
ENSG00000259375, ENSG00000259560, MED28P6, ENSG00000173867, ENSG00000261549, ABHD2, AC013565.3, MIR9-3, LINC00928, MESP1, MIR5009, RNU7-111P, ENSG00000259273, AC087284.1, NGRN, ENSG00000275674, AC091167.5, ZNF774, PRC1-AS1, CRAT37, ENSG00000289066, ENSG00000258540, ENSG00000258739, ENSG00000259064, ENSG00000289200,
AC103996.2, RPL26P5, NOP35P1, AC015574.1, RNU2-3P, MIR1469, ENSG00000259275, TUBAP12, RPL31P55, RNU6-1186P, AC118658.1, MEF2A, LINS1, ASB7, AC019254.1, SELENOS, SNRPA1, SNRPA1-DT, MPG, HBZP1, HBA2, PRR35, WDR24, Z92544.2, FBXL16,
MSLNL, AL031716.1, TPSB2, UBE2I, AL133297.1, LOC105371046, Z97652.1, RPS2, ENSG00000255198, ENSG00000255513, SNORA78, ENSG00000277602, NPW, E4F1, TBC1D24, AC106820.4, ENSG00000279162, PRSS33, PRSS30P, PAQR4, ZNF213, ZNF213-AS1, OR1F2P, IFT38, ENSG00000262471,
LOC105371062, LINC01569, ZNF500, AC020663.3, EEF2KMT, AC026458.2, ENSG00000261811, ENSG00000278975, LOC124900381, ENSG00000260289, METTL22, RN7SL743P, ABAT, LITAFD, AC087190.2, ENSG00000261647, ENSG00000280153, CLEC16A, TNP2, MIR548H2, ENSG00000262636, ENSG00000262420, AC131391.1, ENSG00000241932, ENSG00000262470,
AC130650.1, MIR193BHG, RPS15A, CLEC19A, TMC5, ENSG00000279747, LDAF1, RNU6-196P, RNU6-1005P, OTOA, RRN3P1, UQCRC2, AC092119.2, MOSMO, AC092119.3, CDR2, CDR2-DT, USP31, CCNYL7, ENSG00000260247, NDUFAB1, PALB2, DCTN5, AC008870.1, LINC02194,
LOC105371143, ARHGAP17, AC008741.1, ENSG00000261045, IL21R-AS1, GSG1L, ENSG00000261832, CD19, ENSG00000291188, ENSG00000284685, ENSG00000205534, ENSG00000279583, HIRIP3, INO80E, SEPHS2, AC002310.2, ZNF785, AC093249.2, ENSG00000261588, AC135050.3, ZNF668, AC009088.2, ENSG00000280132, ENSG00000278885, FRG2KP,
RBM22P13, AGGF1P4, ENSG00000259856, HDIP1, LOC100420642, AC096996.3, LONP2, ENSG00000280189, CNEP1R1, AC007493.2, CYLD-AS1, SALL1, LOC105371256, CHD9NB, AC018553.1, ENSG00000259725, AC109462.2, LOC105371279, ENSG00000261439, MIR3935, MT1JP, ENSG00000205361, ENSG00000291095, ENSG00000259923, PLLP,
COQ9, POLR2C, CCDC102A, KATNB1, AC092118.2, LOC388282, AC009107.1, RNU6-1110P, AC009118.1, AC009118.2, ENSG00000245768, CDH8, CMTM1, ENSG00000289353, CES3, CES4A, TRADD, FBXL8, FHOD1, AC010530.1, ENSG00000289991, ENSG00000289618, ENSG00000262962, AC020978.6, ENSG00000279621,
RNU6-1262P, SLC7A6OS, PRMT7, ENSG00000279693, AC009137.2, UTP4, CHTF8, DERPC, ENSG00000260914, VPS4A, TMED6, ENSG00000260371, PDXDC2P-NPIPB14P, PDXDC2P, ENSG00000290709, EXOSC6, DDX19A-DT, FCSK, SNORD111, ENSG00000279412, HYDIN, TLE7, ZNF23, ENSG00000247324, AC009127.1,
ZNF821, DHODH, ZFHX3, FA2H, AC099508.2, AC009054.1, AC009163.4, TMEM170A, ENSG00000261717, AC009163.6, ENSG00000287194, ENSG00000261424, ENSG00000280274, RNA5SP431, AC009159.1, ARLNC1, ENSG00000260213, C16orf46, ENSG00000245059, ENSG00000260682, ENSG00000261235, MIR8058, ENSG00000260932, OSGIN1, DNAAF1,
COTL1, KLHL36, ENSG00000260340, KIAA0513, LINC02139, ENSG00000289932, IRF8, MTHFSD, FLJ30679, LINC02181, KLHDC4, AC138512.1, MVD, SNAI3-AS1, ENSG00000205018, ENSG00000261226, SLC22A31, ENSG00000197912, RPL13, SPATA2L, URAHP, ENSG00000260923, LOC105371430, YWHAE, MIR212,
MIR132, AC090617.1, AC006435.3, METTL16, RN7SL33P, RAP1GAP2, OR1D2, OR3A2, OR3A4P, OR3A5P, TRPV3, ARRB2, TM4SF5, PLD2, CHRNE, ZFP3, ZFP3-DT, AC087500.2, ENSG00000282980, ENSG00000244283, ENSG00000262990, XAF1, ENSG00000262067, DVL2, SLC2A4,
SPEM2, SENP3, RPL29P2, KDM6B, RNF227, KCNAB3, ENSG00000262730, HES7, PER1, RPL26, ENSG00000263809, ENSG00000288750, PIK3R5, PIK3R5-DT, AC002091.1, SCO1, ADPRM, TMEM220-AS1, MGC12916, TEKT3, AC005703.4, ADORA2B, FTLP12, ENSG00000290979, AC104024.3,
MED9, RAI1, SREBF1, DRC3, TOM1L2, DRG2, ENSG00000279428, MYO15A, AC107982.2, MIR1180, MAPK7, AC004448.1, LOC124900397, ALDH3A1, AC005730.3, SPECC1-DT, LINC01563, NATD1, AC129926.2, KSR1, LYRM9, ENSG00000266202, LINC01992, AC061975.7, ENSG00000265060,
LOC105371712, PPY2P, ENSG00000263788, AC061975.4, AC061975.1, RPS7P1, FOXN1, RPL23A, ENSG00000263709, AC104984.2, SLC6A4, ENSG00000290928, AC127024.2, AC130324.3, ENSG00000265743, EVI2B, RN7SL79P, UTP6, ENSG00000280020, C17orf75, ENSG00000263749, ZNF207, MIR632, PSMD11, AC005899.8,
MYO1D-DT, AC024610.2, AC004147.1, LINC01989, TMEM132E, TMEM132E-DT, FNDC8, RAD51D, ENSG00000267618, SLFN11, AC060766.6, AC060766.4, TAF5LP1, ENSG00000267359, TAF15, CCL3-AS1, RN7SL301P, AC243829.2, AC244093.4, MRPL45, ENSG00000279119, PSMB3, MIR4728, ENSG00000264663, GSDMA,
CSF3, ENSG00000278918, KRT27, KRT10, ENSG00000236473, KRT19, GHDC, ENSG00000280295, STAT5A, AC067852.3, NAGLU, TUBG1, TUBG2, PSME3, AOC4P, PTGES3L-AARSD1, RUNDC1, PTGES3L, RPL27, ENSG00000267681, ENSG00000267595, ETV4, SOST, ENSG00000267604, FAM215A,
HROB, LOC124904153, LOC124904009, AC003043.1, GRN, RN7SL258P, GPATCH8, FZD2, AC091152.2, EFTUD2, DNAAF19, ENSG00000289024, ENSG00000233483, ARHGAP27, RNU6ATAC3P, RPRML, AC002558.2, CDC27, AC015674.1, AC018521.4, AC004477.2, AC036222.1, HOXB6, HOXB7, AC091180.4,
NGFR, ENSG00000279036, AC015795.1, AC015909.4, TMEM92, ENSG00000253102, SPATA20, AC021491.3, LOC101927253, LUC7L3, AC005921.4, WFIKKN2, NME2, CA10, ENSG00000227011, SMIM36, TMEM100, PCTP, ENSG00000261882, RNU6-1158P, RNF126P1, LOC101927557, ENSG00000229590, SEPTIN4-AS1, ENSG00000278863,
DHX40, VMP1, ENSG00000266943, LINC01999, RNU6-623P, RPL36AP46, TBX4, ENSG00000289293, ENSG00000239809, ENSG00000265262, ENSG00000271919, TCAM1P, ENSG00000265031, ENSG00000271779, ARHGAP27P1-BPTFP1-KPNA2P3, ENSG00000291117, ENSG00000272346, ENSG00000280299, AC037487.1, ENSG00000272006, AC005544.1, ENSG00000279880, ENSG00000266117, LRRC37A16P, AMZ2,
PRKAR1A, ABCA9, SEC24AP1, ABCA10, SOX9-AS1, AC097641.2, CDC42EP4, AC125421.2, RPL38, GPRC5C, LOC107985074, CD300LD, ENSG00000264659, ENSG00000270993, MIF4GD, MIF4GD-DT, SAP30BP-AS1, GALK1, AC087289.1, WBP2, MRPL38, RNU6-24P, AC015802.1, LOC122455342, MXRA7,
ENSG00000274051, LINC01987, AFMID, BIRC5, ENSG00000267432, ENSG00000289922, LGALS3BP, CANT1, ENGASE, ENSG00000289689, NPTX1, LMTK1, MIR1250, PVALEF, ENSG00000289913, BAHCC1, AC139149.1, NPLOC4, TSPAN10, CCDC137, OXLD1, AC145207.2, ENSG00000263731, NPB, MILIP,
GPS1, RFNG, DUS1L, CCDC57, TEX19, AC132938.2, WDR45B, ENSG00000279613, RAB40B, ENSG00000289945, TBCD, USP14, AP001020.1, YES1, ENSG00000265179, AP000894.3, AC019183.1, EMILIN2, ENSG00000289061, ENSG00000263460, GAPLINC, DLGAP1, ZBTB14, AP005899.1, RNA5SP450,
AP001099.1, AP001180.2, ENSG00000264714, AP001120.5, AP005264.4, ENSG00000279285, AP005264.1, PSMG2, ENSG00000267239, AP002505.3, MC5R, ENSG00000267756, ROCK1, SNRPD1, MIR1-2, ENSG00000266283, HRH4, LOC100419894, PCAT18, AQP4, ENSG00000266549, RBM22P1, DSC2, ENSG00000265888, DSG3,
PGDP1, CCDC178, DTNA, ENSG00000289867, AC116447.1, LOC101927879, LOC101927857, LOC100422497, ST8SIA5, LOC124904294, CTIF, ENSG00000279629, MIR4743, DYM-AS1, MIR4744, AC016866.2, SNORD58A, RPL17-C18orf32, SMUG1P1, CFAP53, RPL17P46, LINC01630, LINC01919, CUPIN1P, ENSG00000267325,
ENSG00000267146, ST8SIA3, MIR3591, MIR122, AC105105.1, ALPK2, ENSG00000266946, RNU6-219P, SEC11C, RNF152, AC027514.1, ZCCHC2, LOC100422317, VPS4B, LOC100129135, AC040896.1, ENSG00000265698, ENSG00000263958, LINC02864, FBXO15, AC009704.2, PTGR3, ENSG00000287295, AC103808.6, AC103808.2,
LOC105372209, AC103808.1, ENSG00000266256, AC018529.1, MBP, LINC01029, ENSG00000267628, ENSG00000279397, ENSG00000267409, CTDP1, CTDP1-DT, AC068473.5, HSBP1L1, RBFA, AC090360.1, SHC2, FSTL3, MISP, MED16, RNU6-9, ARID3A, AC004528.2, SBNO2, STK11, CIRBP,
CIRBP-AS1, UQCR11, ENSG00000267059, ABHD17A, OAZ1, ENSG00000273734, AC005258.2, AC005944.1, NFIC, ENSG00000267148, PIAS4, SHD, TMIGD2, CHAF1A, AC011498.1, DUS3L, FUT5, RFX2-AS1, MLLT1, PSPN, AC011491.2, MIR6885, GTF2F1, ENSG00000214347, MIR6790,
DENND1C, ENSG00000268742, RPL7P50, ENSG00000290427, ZNF358, MCOLN1, ENSG00000269711, CLEC4GP1, LRRC8E, AC010336.2, TIMM44, AC010336.8, AC010336.6, CCL25, CD320, PRAM1, LOC105372268, ENSG00000224689, QTRT1, SMARCA4, KANK2, SWSAP1, AC024575.1, RGL3, RPL18AP13,
ACP5, ENSG00000289985, ZNF491, AC008543.5, ZNF700, ENSG00000267179, ENSG00000286098, ENSG00000214189, ENSG00000290812, MTND2P40, RPL10P16, WDR83OS, ENSG00000269590, FBXW9, PRDX2, THSD8, RTBDN, MAST1, AC092069.1, AC005546.1, STX10, IER2, AC011446.3, MRI1, ENSG00000267519,
MIR181D, MIR181C, BRME1, CC2D1A, C19orf67, ADGRL1, AC011509.3, ADGRE3, ZNF333, OR7C1, OR7A5, OR1I1, AC005776.2, AKAP8L, ENSG00000225067, CYP4F3, OR10H2, ENSG00000273782, KLF2-DT, AC008764.6, AC024075.3, MYO9B, HAUS8, ENSG00000269095, DDA1,
AC010463.2, CCDC194, MVB12A, SLC5A5, ENSG00000279617, ARRDC2, LRRC25, ENSG00000213999, ENSG00000064489, MIR640, ZNF737, ZNF493, RAD54L2P1, LINC01785, LINC01859, BNIP3P37, ENSG00000268455, AC092279.1, SLC25A1P5, AC020905.1, AC093074.1, AC005381.1, RN7SL340P, POP4, ENSG00000289187,
LINC01791, LINC03103, CEP89, FAAP24, ENSG00000267714, PEPD, LOC124904695, ENSG00000279329, ENSG00000270876, AC020907.4, LOC124904701, CD22, ENSG00000288731, ENSG00000289246, RBM42, COX6B1, LRFN3, THAP8, CAPNS1, ZFP14, ENSG00000266973, ZNF790-AS1, ZNF781, ZNF607, ENSG00000267552,
ENSG00000291089, WDR87, AC011479.3, C19orf33, KCNK6, GGN, SPRED3, LGALS7B, SARS2, EID2B, ENSG00000269584, ZNF780A, AC005614.1, ENSG00000269749, MAP3K10, TTC9B, CCNP, PLD3, SERTAD1, AC010271.2, NUMBL, ITPKC, CYP2G1P, AC092071.1, ERICH4,
ENSG00000268582, ENSG00000269119, ERFL, ENSG00000288671, LIPE, ENSG00000236123, RN7SL368P, ZNF230, ZNF230-DT, ZNF222, ENSG00000267022, ENSG00000267144, ZNF223, ZNF284, ENSG00000270679, ZNF180, CEACAM22P, CEACAM16, ENSG00000288773, NECTIN2, CLPTM1, RNU6-611P, PPP1R37, BLOC1S3, FOXA3,
NOVA2, AC007785.1, LOC105372424, RNU6-924P, ENSG00000269151, CCDC8, KPTN, ENSG00000268061, CARD8, KDELR1, KCNJ14, LMTK3, DBP, FUT1, GYS1, RUVBL2, RPL13A, SNORD33, SNORD35A, SNORD34, SCAF1, AP2A1, FUZ, MED25, PNKP,
SIGLEC16, SPIB, ASPDH, SYT3, ACP4, KLK15, ENSG00000279676, ENSG00000267990, SIGLECL1, ENSG00000267905, SIGLEC10, ENSG00000268267, ZNF577, ZNF649-AS1, ZNF649, ZNF350, ZNF808, ZNF701, LOC137778871, ZNF83, CACNG7, NDUFA3, MBOAT7, TSEN34, KIR3DL1,
KIR3DL2, ENSG00000267265, DNAAF3, LOC124904795, SYT5, ISOC2, ZNF784, ZSCAN5A-AS1, AC006116.9, ZNF542P, ZFP28-DT, PEG3, ZNF460-AS1, ZNF304, ZNF548, ENSG00000269533, ZNF773, ENSG00000268750, ZNF587B, AC010326.3, ENSG00000270804, ZNF814, ZNF606, ZNF606-AS1, LOC100419847,
AC012313.5, MIR6807, UBE2M, ENSG00000267858, TMEM18, ENSG00000228799, AC113607.1, EIPR1, TRAPPC12, AC010907.2, GRASLND, ENSG00000290092, AC007463.2, ENSG00000236008, KIDINS220, AC093904.4, LOC105373422, AC104794.3, RRM2, NOL10, RN7SL832P, PDIA6, AC092687.1, SLC66A3, ENSG00000226961,
MIR3125, GACAT3, AC008164.1, SMC6, GEN1, NDUFAF2P1, LINC01884, ENSG00000224361, ATAD2B, SNORD14, ENSG00000237953, ENSG00000217718, RPS2P15, TMEM214, KHK, ENSG00000235267, AC074011.1, WDR43, AC016907.2, AC109642.1, ENSG00000280154, GALNT14, AL121655.1, DPY30, ENSG00000288937,
ENSG00000289727, BIRC6, RNA5SP91, ENSG00000119812, FEZ2, VIT, SULT6B1, CEBPZOS, CDC42EP3, ENSG00000235848, AC009229.1, ENSG00000271443, HNRNPLL, RNU6-198P, ENSG00000252473, AC013480.1, EML4-AS1, ENSG00000226523, OXER1, ZFP36L2, LINC01126, THADA, RN7SL455P, LRPPRC, ENSG00000288707,
PREPL, CAMKMT, SIX2, RN7SL414P, ENSG00000228481, LOC124906002, ENSG00000284608, RNU4-49P, MIR4431, GPR75, ENSG00000238018, RPS27A, CLHC1, CCDC88A, LOC124900537, PPP4R3B-DT, MIR4432, SANBR, RPL31P30, MIR5192, ENSG00000232144, ENSG00000290118, MIR4433B, MIR4433A, LINC02579,
AC012370.1, SPRED2, ENSG00000230525, C1D, PPP3R1, CNRIP1, APLF, FBXO48, ANTXR1, ENSG00000232228, AC092431.1, RN7SL470P, ENSG00000231414, TIMCC, AC022201.2, TGFA, ATP6V1B1-AS1, TEX261, LOC105374796, ENSG00000258881, AC007881.4, ENSG00000289615, RNU2-39P, ALMS1, TPRKB,
DUSP11, ENSG00000271536, DGUOK, ENSG00000257800, WBP1, MRPL53, TLX2, LOXL3, ENSG00000233872, LINC01293, GAPDHP57, LOC124906195, LOC100421651, CTNNA2, SUCLG1, ENSG00000289076, ENSG00000186854, KCMF1, ENSG00000290085, TGOLN2, ENSG00000290110, ENSG00000270532, PARTICL, GGCX, VAMP8,
VAMP5, C2orf68, SFTPB, RNU1-38P, ENSG00000232504, MRPL35, KRCC1, FABP1, ENSG00000291142, ENSG00000288960, MRPS5, ENSG00000231584, STARD7, ENSG00000204685, TMEM127, CNNM3, ENSG00000289135, ANKRD39, RNA5SP101, ENSG00000271402, ENSG00000270252, VWA3B, EIF5B, ENSG00000269383, ENSG00000238029,
ENSG00000205716, AC007278.2, SLC67A2, TMEM182, ENSG00000256637, ENSG00000234177, ENSG00000233639, POU3F3, MRPS9-AS2, AC012360.2, ENSG00000235319, ECRG4, SULT1C5P, GCC2-AS1, LIMS1-AS1, RPL39P16, BCL2L11, POLR1B, AC012442.1, CKAP2L, IL1B, IL37, IL36A, ENSG00000289035, MIR1302-3,
ENSG00000287165, WASH2P, RNU2-41P, ENSG00000226856, C1QL2, AC012363.1, RNU6-259P, AC023347.1, ENSG00000290113, RNU6-675P, AC012508.1, AC012508.2, NIFKP9, MAP3K2, MAP3K2-DT, GPR17, AMMECR1L, UGGT1, ENSG00000289982, RNA5SP103, ENSG00000227653, MZT2B, ENSG00000227632, VMA22, ARHGEF4,
ENSG00000225448, MIR4784, ENSG00000226886, RAB3GAP1, ZRANB3, CXCR4, ENSG00000289974, ENSG00000237939, RN7SKP286, ENSG00000229104, AC013265.1, LRP1B, KYNU, ENSG00000231758, QTMAN-AS1, AC009951.5, LINC01911, RNU6-1275P, MBD5, EPC2, ENSG00000228236, RBM43, FMNL2, ENSG00000213194, ERMN,
MTA3P1, PKP4-AS1, RNU2-21P, MARCHF7, RBMS1, MIR4785, ENSG00000232320, TBR1, CSRNP3, TTC21B, RN7SKP152, ENSG00000283657, SCN7A, XIRP2, SPC25, PHOSPHO2, CFAP210, ENSG00000231550, METTL8, LOC105373742, ITGA6, ENSG00000230104, RAPGEF4, LOC100289479, ENSG00000270799,
ENSG00000226853, AC010894.3, RPS15AP14, AC016751.1, HOXD12, HOXD8, ENSG00000226363, RPSAP25, LOC105373757, MIR6512, RNU6-629P, ENSG00000227241, ENSG00000237298, AC010680.1, ZNF385B, RPL27AP3, ENSG00000260742, DUSP19, ENSG00000272800, ENSG00000237877, MED28P3, ENSG00000231739, LINC01090, ENSG00000276828, ANKAR,
ENSG00000204253, AKAP19, NAB1, AC006460.1, ENSG00000229023, STAT4-AS1, LOC124906142, AC010983.1, SLC39A10, LOC124900529, PGAP1, COQ10B, MOB4, ENSG00000231699, PLCL1, RN7SL717P, TYW5, MAIP1, KCTD18, SGO2, CLK1, RNU6-762P, ORC2, ENSG00000183308, SCYL2P1,
STRADB, TRAK2, SNORD70B, SNORD11, BMPR2, FAM117B, ICA1L, ENSG00000270664, ICOS, NRP2, RPL27P8, NDUFS1, ADAM23, AC007879.2, FZD5, RPL9P14, CRYGD, CRYGA, AC109824.1, HSPA8P6, ENSG00000229127, AC093865.1, AC079610.1, SPAG16, VWC2L-IT1,
LINC02862, ENSG00000279348, LINC01963, RPL31P14, RNA5SP120, TNP1, LOC100533848, ENSG00000291236, PNKD, MIR6810, AC021016.3, PLCD4, CNPPD1, RETREG2, ENSG00000290093, STK16, GLB1L, DNPEP-AS1, DES, CHPF, TMEM198, AC019211.1, AC093843.1, EPHA4, AC079834.2,
RPL23P5, ENSG00000278083, MRPL44, CCDC195, ENSG00000230621, COL4A4, COL4A3, SP100, ITM2C, GCSIR, GPR55, AC009407.1, RNU1-93P, NUCLEOLIN, ENSG00000251485, CHRND, SCARNA6, UGT1A7, UGT1A6, ENSG00000237784, AGAP1-IT1, RAMP1, IFT54, ENSG00000224252, AC145625.2,
HDAC4, ENSG00000220256, NDUFA10, ANKMY1, SNED1, MTERF4, ENSG00000289253, DEFB129, DEFB132, ZCCHC3, SLC52A3, ANGPT4, PSMF1, AL110114.1, SDCBP2, SDCBP2-AS1, SIRPB2, SIRPG, ENSG00000234282, TMC2, EBF4, PTPRA, SLC4A11, ATRN, SIGLEC1,
MIR103A2, AL031670.1, AL133396.2, SHLD1, ENSG00000224711, ENSG00000182621, LOC105372524, ENSG00000230750, RN7SKP111, SEL1L2, ENSG00000273998, AL034428.1, PCSK2, AL359511.3, ENSG00000236474, EEF1A1P34, RIN2, AL121761.1, RPL12P12, ENSG00000280229, ENSG00000234104, RNA5SP477, AL117332.1, ENSG00000230400, LOC124904963,
ENSG00000230492, AL049651.2, ENSG00000279164, GZF1, NAPB, AL109954.2, CST3, AL049594.1, ZNF337, ENSG00000226465, LOC124904986, ID1, ENSG00000289875, XKR7, RNA5SP481, AL034550.1, BPIFB4, SNTA1, CHMP4B, ZNF341-AS1, RALY, RALY-AS1, CDC42P1, MIR644A, ENSG00000231034,
LOC124900460, ENSG00000261582, EIF6, ENSG00000204183, FER1L4, RNU6-759P, AL035420.3, RAB5IF, NDRG3, SAMHD1, LOC100419562, ENSG00000235044, LINC00489, TTI1, RPRD1B, TGM2, ENSG00000199691, MIR6871, CHD6, L3MBTL1, Z98752.1, AL118522.1, RBPJL, MATN4, SDC4,
SYS1, ENSG00000230860, RPS2P7, RNU6ATAC38P, ENSG00000283757, SLC2A10, EYA2, LOC100131496, ENSG00000215448, RNA5SP486, ENSG00000237423, PREX1, SNORD12C, ENSG00000274760, KCNB1, SLC9A8, AL161937.1, LINC01275, PTPN1, PARD6B, ENSG00000228663, DPM1, MOCS3, NFATC2, SALL4,
ZFP64, AL391097.3, AL391097.1, AL109829.1, RTF2, AL109806.2, RPS4XP3, TFAP2C, AL133232.1, LOC105372686, AL035541.1, STX16, STX16-NPEPL1, AL132655.3, PHACTR3, ENSG00000176659, CDH4, LOC105372705, ENSG00000130703, ADRM1, CABLES2, AL499627.2, SLCO4A1, DIDO1, MIR124-3
